Organism: Homo sapiens
Source: ChEA3 tissue library, prostate
Content: genes co-expressed with the factor in samples of this tissue

Co-expressed genes (300):
TSNAXIP1, ZNF143, DCTN2, SF3B2, SH3GL1P3, POP5, KRI1, PSME1, SLC2A8, DRC10, NTHL1, RTF2, NCAPH2, NUBP1, PRMT1, ODAD4, PSMB7, TUFM, LRRC23, FTSJ3, SELENOS, LENG1, HCST, ZNF764, JMJD6,
AURKC, TRAPPC2L, FAH, DYRK4, WASHC3, AC002985.3, ARPC5L, ZNF830, KRT83, BCCIP, ESS2, SAAL1, P2RX6, RBM17, TBX20, RFXANK, SNX31, CTCF, CHD4, WDR25, CHURC1-FNTB, DDX24, THOC6, GTF2F1, TMEM161A,
ALKBH2, MBD4, RBM34, SLN, BTBD16, LGALS12, MAMSTR, BIRC7, RP11-244E17.1, ABHD4, CTD-2587H24.4, PSD, PRPF6, CIDEA, RHOXF1, CES5A, CCDC102A, HAND1, EIF1, RP11-343C2.11, CTD-2528L19.4, TH, RIBC1, SNCG, PPAN,
RAD23A, ZMYND15, PSMC5, TSKS, COIL, GLT1D1, DEFB124, RSL1D1, ZNF653, METTL1, ZNF833P, SEL1L2, CTD-2026G22.1, RP11-578F21.6, NT5C3AP1, S100A6, UQCR10, FABP4, NPAS1, PIWIL4, ENKD1, RABEPK, SPINK4, ZNF34, SCYL1,
RPL28, SLC39A12, ZBTB14, NT5M, PBDC1, NSMCE1, XPNPEP2, ING4, SNF8, RIT2, EGFL6, DDX47, SLC5A7, RP5-874C20.8, FBF1, TULP2, PES1, AIMP1, TMCO6, PCSK4, RP11-762I7.5, STX4, KAT5, LSG1, MRPL52,
PDCD11, HAS1, XRCC1, UQCC6, KHK, IL13, PPP1R14A, UBE2M, ATOX1, NUCLEOLIN, PDRG1, ZNF222, CIB2, HDDC2, NLE1, ZNF622, CASR, DNAAF11, PRPF4, CEP131, ZIM2, AATF, RP3-369A17.6, NR2C2AP, FXYD6-FXYD2,
ZNF77, NAA10, ARMC7, SLC6A12, RAB3IL1, SNRPD2, NAT10, CWC15, ZNRD2, WDR49, PTGS1, NOP2, TARBP2, ZNF689, CEACAM21, SYN1, AC084219.2, ARPC4-TTLL3, MFAP1, POLR3D, TMEM258, CCDC124, MTA2, PLAAT5, ANGPTL5,
NUP88, GRPEL1, NOC4L, GRIN3B, MROH2A, MTCP1, MED19, MPHOSPH6, CUTC, CCDC137, PARN, VRK1, IMP4, AC007192.4, SCFD2, GPX4, INTS9, DBN1, POLR1C, DCPS, MRPS7, TCEA2, FIP1L1, SGF29, PSME3,
RNF40, CES1P1, NAT9, ZHX1-C8orf76, TMEM186, PSMC3, YJU2, SIRAL1, USP28, MARS1, MRM3, ABCB7, TRPT1, PPP1R36, NFRKB, SNTA1, ART5, TIMM44, TOP1MT, COX7A1, OGFOD1, TNNI2, PRDX5, AOC4P, WBP4,
SUGP1, RAD52, SNW1, METAP2, EME1, VIP, SART3, PSMC1, DDX54, CHID1, ENO3, RRP36, PSMC3IP, ALKBH3, POC1A, MTM1, MRPL17, CCDC59, MYL6, STYXL1, SLC25A17, UQCC3, SUPV3L1, MED31, BLVRB,
DRG1, SPIN2B, SCG5, FAM50A, DNAJA3, THYN1, MTIF3, GRB2, RNF214, TNNT3, TRAPPC1, CCDC47, SLC13A2, TNFRSF10A, CREB3, BATF, ZFP1, GET3, GADD45GIP1, RMC1, DDRGK1, SPAG7, XAB2, DNTTIP1, COPS6,
GSTM1, ADA, GTPBP4, ELP3, KCNQ5, TYSND1, TIMM13, UQCRC1, NCR1, DNAJA2, EVPLL, TACO1, TMED1, CTR9, COX7A2, BCO1, EIF2S2, KIF7, TMEM223, NSMCE4A, RASGEF1C, CFAP298, AKAP8, RAD51, KCTD5

Transcription factor: ZNF202 (zinc finger protein 202)
